Organism: Homo sapiens
Source: DisGeNET, curated associations
Class: Neoplastic Process

Associated genes (70):
- TP53 (tumor protein p53): score 0.60; CTD; 3 papers
- SPP1 (secreted phosphoprotein 1): score 0.56; CTD; 1 papers
- HRAS (HRas proto-oncogene, GTPase): score 0.50; CTD; 1 papers
- CDKN2A (cyclin dependent kinase inhibitor 2A): score 0.40; CTD; 2 papers
- IDH1 (isocitrate dehydrogenase (NADP(+)) 1): score 0.40; CTD; 5 papers
- MGMT (O-6-methylguanine-DNA methyltransferase): score 0.40; CTD; 3 papers
- PTEN (phosphatase and tensin homolog): score 0.40; CTD; 1 papers
- TNFSF10 (TNF superfamily member 10): score 0.40; CTD; 2 papers
- TERT (telomerase reverse transcriptase): score 0.39; CTD; 2 papers
- TNF (tumor necrosis factor): score 0.36; CTD; 1 papers
- BRAF (B-Raf proto-oncogene, serine/threonine kinase): score 0.34; CTD; 1 papers
- CDKN2B (cyclin dependent kinase inhibitor 2B): score 0.34; CTD; 2 papers
- FGF2 (fibroblast growth factor 2): score 0.34; CTD; 1 papers
- PTGS2 (prostaglandin-endoperoxide synthase 2): score 0.34; CTD; 1 papers
- ERBB2 (erb-b2 receptor tyrosine kinase 2): score 0.33; CTD; 0 papers
- GDNF (glial cell derived neurotrophic factor): score 0.33; CTD; 1 papers
- RAF1 (Raf-1 proto-oncogene, serine/threonine kinase): score 0.33; CTD; 1 papers
- ATRX (ATRX chromatin remodeler): score 0.32; CTD; 2 papers
- CHI3L1 (chitinase 3 like 1): score 0.32; CTD; 1 papers
- NTRK1 (neurotrophic receptor tyrosine kinase 1): score 0.32; CTD; 1 papers
- ROS1 (ROS proto-oncogene 1, receptor tyrosine kinase): score 0.32; CTD; 1 papers
- SLC5A5 (solute carrier family 5 member 5): score 0.32; CTD; 1 papers
- PPM1D (protein phosphatase, Mg2+/Mn2+ dependent 1D): score 0.32; CTD; 1 papers
- ACVR1 (activin A receptor type 1): score 0.31; CTD; 3 papers
- ATP1B2 (ATPase Na+/K+ transporting subunit beta 2): score 0.31; CTD; 1 papers
- CAT (catalase): score 0.31; CTD; 1 papers
- FGFR1 (fibroblast growth factor receptor 1): score 0.31; CTD; 1 papers
- H3-3A (H3.3 histone A): score 0.31; CTD; 2 papers
- HLA-A (major histocompatibility complex, class I, A): score 0.31; CTD; 1 papers
- STMN1 (stathmin 1): score 0.31; CTD; 1 papers
- MDK (midkine): score 0.31; CTD; 1 papers
- NTRK3 (neurotrophic receptor tyrosine kinase 3): score 0.31; CTD; 1 papers
- PLK1 (polo like kinase 1): score 0.31; CTD; 1 papers
- SOD1 (superoxide dismutase 1): score 0.31; CTD; 1 papers
- RTEL1 (regulator of telomere elongation helicase 1): score 0.31; CTD; 2 papers
- APOD (apolipoprotein D): score 0.30; CTD; 1 papers
- BMI1 (BMI1 proto-oncogene, polycomb ring finger): score 0.30; CTD; 1 papers
- BRCA2 (BRCA2 DNA repair associated): score 0.30; CTD; 0 papers
- CLCN2 (chloride voltage-gated channel 2): score 0.30; CTD; 1 papers
- CLCN3 (Cl-/H+ antiporter 3): score 0.30; CTD; 1 papers
- CLCN5 (Cl-/H+ antiporter 5): score 0.30; CTD; 1 papers
- CCR4 (C-C motif chemokine receptor 4): score 0.30; CTD; 1 papers
- DMXL1 (Dmx like 1): score 0.30; CTD; 1 papers
- FTH1 (ferritin heavy chain 1): score 0.30; CTD; 1 papers
- GSTP1 (glutathione S-transferase pi 1): score 0.30; CTD; 1 papers
- HLA-B (major histocompatibility complex, class I, B): score 0.30; CTD; 1 papers
- HLA-C (major histocompatibility complex, class I, C): score 0.30; CTD; 1 papers
- IL12A (interleukin 12A): score 0.30; CTD; 1 papers
- IL12B (interleukin 12B): score 0.30; CTD; 1 papers
- MYB (MYB proto-oncogene, transcription factor): score 0.30; CTD; 2 papers
- MYBL1 (MYB proto-oncogene like 1): score 0.30; CTD; 1 papers
- MYLK (myosin light chain kinase): score 0.30; CTD; 1 papers
- NF1 (neurofibromin 1): score 0.30; CTD; 1 papers
- NTRK2 (neurotrophic receptor tyrosine kinase 2): score 0.30; CTD; 1 papers
- TFRC (transferrin receptor): score 0.30; CTD; 1 papers
- TOP2A (DNA topoisomerase II alpha): score 0.30; CTD; 1 papers
- XBP1 (X-box binding protein 1): score 0.30; CTD; 1 papers
- XRCC1 (X-ray repair cross complementing 1): score 0.30; CTD; 1 papers
- H3C2 (H3 clustered histone 2): score 0.30; CTD; 1 papers
- QKI (QKI, KH domain containing RNA binding): score 0.30; CTD; 1 papers
- FAM107A (family with sequence similarity 107 member A): score 0.30; CTD; 1 papers
- PHLDB1 (pleckstrin homology like domain family B member 1): score 0.30; CTD; 1 papers
- PSD3 (pleckstrin and Sec7 domain containing 3): score 0.30; CTD; 1 papers
- SUZ12 (SUZ12 polycomb repressive complex 2 subunit): score 0.30; CTD; 1 papers
- TRIM29 (tripartite motif containing 29): score 0.30; CTD; 1 papers
- POT1 (protection of telomeres 1): score 0.30; CTD; 0 papers
- XAF1 (XIAP associated factor 1): score 0.30; CTD; 1 papers
- FBXW7 (F-box and WD repeat domain containing 7): score 0.30; CTD; 1 papers
- HMGN5 (high mobility group nucleosome binding domain 5): score 0.30; CTD; 1 papers
- CCDC26 (CCDC26 long non-coding RNA): score 0.30; CTD; 1 papers

Disease: Malignant Glioma
UMLS: C0555198
